NONHSAG012900
Homo sapiens, miEAA, NPInter mature

microRNAs (8):
- hsa-miR-142-3p
- hsa-miR-199a-5p
- hsa-miR-199b-5p
- hsa-miR-223-3p
- hsa-miR-3129-5p
- hsa-miR-365a-3p
- hsa-miR-365b-3p
- hsa-miR-5590-3p
